Organism: Rattus norvegicus
Source: SMPDB, Enrichment Map gene sets
Note: members projected from human orthologs

Genes (7):
- Gnaq (G protein subunit alpha q)
- Gnb1 (G protein subunit beta 1)
- Hrh1 (histamine receptor H 1)
- Itpr1 (inositol 1,4,5-trisphosphate receptor, type 1)
- Nfkb1 (nuclear factor kappa B subunit 1)
- Plcb1 (phospholipase C beta 1)
- Prkcb (protein kinase C, beta)

Pathway: Cinnarizine H1-Antihistamine Action
Identifier: SMP0059110
